TUBGCP6 (Homo sapiens): relations recorded in curated interaction databases

TUBGCP6 interacts with AHCTF1 (BioGRID) [PMID 24509916]; ARMC5 (BioGRID) [PMID 33961781]; ASPM (IntAct) [PMID 28436967]; B4GALT2 (BioGRID) [PMID 33961781]; BAG2 (BioGRID) [PMID 33961781]; BRD1 (BioGRID) [PMID 31753913]; BTRC (IntAct/BioGRID) [PMID 28514442, 33961781]; CCP110 (IntAct) [PMID 35709258]; CD2BP2 (BioGRID) [PMID 28561026]; CDC16 (BioGRID) [PMID 33961781]; CDK5RAP2 (BioGRID) [PMID 21135143]; CFAP184 (BioGRID) [PMID 33961781]; CLEC16A (BioGRID) [PMID 36538041]; DNAJC7 (BioGRID) [PMID 33957083]; DUSP16 (BioGRID) [PMID 33961781]; EEF1D (BioGRID) [PMID 33961781]; EGLN3 (IntAct/BioGRID) [PMID 26972000]; EIF1B (HPRD) [PMID 11694571]; FBXW11 (BioGRID) [PMID 25332235, 33961781]; FBXW5 (BioGRID) [PMID 33961781]; FOXA1 (BioGRID) [PMID 27926873]; FOXD4L6 (BioGRID) [PMID 33961781]; HES6 (BioGRID) [PMID 33961781]; HIF1AN (BioGRID) [PMID 26972000]; HSPB8 (BioGRID) [PMID 33961781].
TUBGCP6 interacts with INAVA (BioGRID) [PMID 33961781]; INF2 (BioGRID) [PMID 33961781]; IQCN (IntAct/BioGRID) [PMID 28514442, 33961781]; KATNB1 (IntAct/BioGRID) [PMID 26929214, 37689310]; KCTD14 (BioGRID) [PMID 26186194, 33961781]; LGALS3BP (IntAct/BioGRID) [PMID 26496610, 28514442, 29162697, 33961781]; LOXL4 (BioGRID) [PMID 33961781]; LRWD1 (IntAct/BioGRID) [PMID 26496610]; MIF4GD (BioGRID) [PMID 33961781]; MZT1 (IntAct/BioGRID) [PMID 26496610, 28514442, 33961781]; MZT2B (IntAct/BioGRID) [PMID 26186194, 28514442, 33961781]; NEDD1 (IntAct/BioGRID) [PMID 23443559, 26496610, 33961781]; NTRK1 (BioGRID) [PMID 25921289]; NXF1 (BioGRID) [PMID 22658674]; PLEKHA4 (BioGRID) [PMID 31091453]; PLEKHG7 (BioGRID) [PMID 33961781]; PRG2 (BioGRID) [PMID 26186194]; PRICKLE3 (IntAct/BioGRID) [PMID 28514442, 33961781]; RBCK1 (HPRD) [PMID 11694571]; RIPK4 (IntAct/BioGRID) [PMID 26972000]; SCAF11 (IntAct/BioGRID) [PMID 26496610]; SMAD4 (BioGRID) [PMID 31932471]; TP53 (BioGRID) [PMID 32807901]; TRIM66 (BioGRID) [PMID 31753913]; TUBG1 (IntAct/BioGRID/HPRD) [PMID 11694571, 23443559, 26344197, 26496610, 29568061].
TUBGCP6 interacts with TUBG2 (IntAct/BioGRID) [PMID 28514442, 33961781]; TUBGCP2 (IntAct/BioGRID/HPRD) [PMID 11694571, 23443559, 26344197, 26496610]; TUBGCP3 (BioGRID) [PMID 23443559]; TUBGCP4 (IntAct/BioGRID) [PMID 26496610]; TUBGCP5 (IntAct/BioGRID/HPRD) [PMID 11694571, 26496610, 28514442, 33961781]; TXNDC12 (IntAct/BioGRID) [PMID 28514442, 33961781]; UBA1 (BioGRID) [PMID 35271311]; UBXN6 (BioGRID) [PMID 33961781]; WWP1 (BioGRID) [PMID 35264565]; YTHDC1 (BioGRID) [PMID 34048709]; ZNF385C (BioGRID) [PMID 33961781]; ZNF785 (IntAct/BioGRID) [PMID 28514442, 33961781].
TUBGCP6 is in a complex with TUBG1 (CORUM) [PMID 11694571]; TUBGCP2 (CORUM) [PMID 11694571]; TUBGCP3 (CORUM) [PMID 11694571]; TUBGCP4 (CORUM) [PMID 11694571]; TUBGCP5 (CORUM) [PMID 11694571].